Organism: Homo sapiens
Source: Human Phenotype Ontology gene annotations

Genes with this phenotype in their diseases (112):
- PIGL (phosphatidylinositol glycan anchor biosynthesis class L): Hyperphosphatasia-intellectual disability syndrome (ORPHA:247262, occasional)
- B3GLCT (beta 3-glucosyltransferase): Peters plus syndrome (ORPHA:709, very frequent); Peters plus syndrome (OMIM:261540)
- NOTCH3 (notch receptor 3): autosomal recessive cerebral arteriopathy with subcortical infarcts and leukoencephalopathy 1 (OMIM:621295, 1/16)
- COL6A1 (collagen type VI alpha 1 chain): Ullrich congenital muscular dystrophy 1A (OMIM:254090)
- PRKAR1B (protein kinase cAMP-dependent type I regulatory subunit beta): Marbach-Schaaf neurodevelopmental syndrome (OMIM:619680, 1/6)
- TECPR2 (tectonin beta-propeller repeat containing 2): hereditary spastic paraplegia 49 (OMIM:615031, 5/5); Hereditary sensory and autonomic neuropathy due to TECPR2 mutation (ORPHA:320385, frequent)
- RBL2 (RB transcriptional corepressor like 2): Brunet-Wagner neurodevelopmental syndrome (OMIM:619690, 2/2)
- IARS1 (isoleucyl-tRNA synthetase 1): growth retardation, intellectual developmental disorder, hypotonia, and hepatopathy (OMIM:617093, 1/1); Growth delay-intellectual disability-hepatopathy syndrome (ORPHA:541423, occasional)
- NSD1 (nuclear receptor binding SET domain protein 1): Weaver syndrome (ORPHA:3447, frequent)
- MRPL12 (mitochondrial ribosomal protein L12): combined oxidative phosphorylation deficiency 45 (OMIM:618951, 1/1)
- AGO1 (argonaute RISC component 1): neurodevelopmental disorder with language delay and behavioral abnormalities, with or without seizures (OMIM:620292, 1/1)
- EZH2 (enhancer of zeste 2 polycomb repressive complex 2 subunit): Weaver syndrome (OMIM:277590); Weaver syndrome (ORPHA:3447, frequent)
- CANT1 (calcium activated nucleotidase 1): Desbuquois dysplasia 1 (OMIM:251450, 7/7)
- TRMT10A (tRNA methyltransferase 10A): Primary microcephaly-mild intellectual disability-young-onset diabetes syndrome (ORPHA:391408, occasional)
- TRAPPC9 (trafficking protein particle complex subunit 9): Intellectual disability-obesity-brain malformations-facial dysmorphism syndrome (ORPHA:352530, very frequent)
- EXOC8 (exocyst complex component 8): neurodevelopmental disorder with microcephaly, seizures, and brain atrophy (OMIM:619076, 2/3)
- TAFAZZIN (tafazzin, phospholipid-lysophospholipid transacylase): Barth syndrome (ORPHA:111, frequent); Barth syndrome (OMIM:302060, 1/1)
- ZBTB18 (zinc finger and BTB domain containing 18): Distal deletion 1q syndrome (ORPHA:36367, very frequent); intellectual developmental disorder, autosomal dominant 22 (OMIM:612337)
- TOR1A (torsin family 1 member A): arthrogryposis multiplex congenita 5 (OMIM:618947, 1/1)
- DIS3L2 (DIS3 like 3'-5' exoribonuclease 2): Perlman syndrome (ORPHA:2849, very frequent)
- KIF15 (kinesin family member 15): 21q22.11q22.12 microdeletion syndrome (ORPHA:261323, occasional)
- ITGA3 (integrin subunit alpha 3): epidermolysis bullosa, junctional 7, with interstitial lung disease and nephrotic syndrome (OMIM:614748)
- ZBTB24 (zinc finger and BTB domain containing 24): immunodeficiency-centromeric instability-facial anomalies syndrome 2 (OMIM:614069)
- HOXD13 (homeobox D13): brachydactyly type E1 (OMIM:113300)
- LMX1B (LIM homeobox transcription factor 1 beta): 9q33.3q34.11 microdeletion syndrome (ORPHA:495818, very frequent)
- MRPS28 (mitochondrial ribosomal protein S28): combined oxidative phosphorylation deficiency 47 (OMIM:618958, 1/1)
- PAM16 (presequence translocase associated motor 16): autosomal recessive spondylometaphyseal dysplasia, Megarbane type (OMIM:613320)
- PLCB4 (phospholipase C beta 4): auriculocondylar syndrome 2 (OMIM:614669)
- PIGO (phosphatidylinositol glycan anchor biosynthesis class O): Hyperphosphatasia-intellectual disability syndrome (ORPHA:247262, occasional)
- TMEM67 (transmembrane protein 67): COACH syndrome 1 (OMIM:216360)
- XYLT1 (xylosyltransferase 1): Desbuquois dysplasia 2 (OMIM:615777, 2/7)
- DNMT3A (DNA methyltransferase 3 alpha): Tatton-Brown-Rahman overgrowth syndrome (OMIM:615879, 11/11); Tatton-Brown-Rahman syndrome (ORPHA:404443, occasional)
- HDAC4 (histone deacetylase 4): 2q37 microdeletion syndrome (ORPHA:1001, very frequent); 2q37 microdeletion syndrome (OMIM:600430)
- EED (embryonic ectoderm development): Cohen-Gibson syndrome (OMIM:617561)
- FBXO31 (F-box protein 31): intellectual developmental disorder, autosomal recessive 45 (OMIM:615979, 1/5)
- HNRNPC (heterogeneous nuclear ribonucleoprotein C): intellectual developmental disorder, autosomal dominant 74 (OMIM:620688, 2/13)
- GJA5 (gap junction protein alpha 5): chromosome 1q21.1 deletion syndrome (OMIM:612474, 1/21)
- EIF2S3 (eukaryotic translation initiation factor 2 subunit gamma): MEHMO syndrome (ORPHA:85282, very frequent)
- PTBP1 (polypyrimidine tract binding protein 1): STAD syndrome (OMIM:621495, 1/26)
- NEXMIF (neurite extension and migration factor): X-linked intellectual disability, Cantagrel type (OMIM:300912, 3/7)
- CRTAP (cartilage associated protein): osteogenesis imperfecta type 7 (OMIM:610682)
- NEDD4L (NEDD4 like E3 ubiquitin protein ligase): periventricular nodular heterotopia 7 (OMIM:617201, 1/7)
- HRAS (HRas proto-oncogene, GTPase): large congenital melanocytic nevus (OMIM:137550)
- GTF3C3 (general transcription factor IIIC subunit 3): neurodevelopmental disorder with dysmorphic facies, brain anomalies, and seizures (OMIM:621201, 1/1)
- PDE4D (phosphodiesterase 4D): acrodysostosis 2 with or without hormone resistance (OMIM:614613)
- PIGA (phosphatidylinositol glycan anchor biosynthesis class A): multiple congenital anomalies-hypotonia-seizures syndrome 2 (OMIM:300868, 1/1)
- GNAS (GNAS complex locus): ACTH-independent macronodular adrenal hyperplasia 1 (OMIM:219080); Pseudohypoparathyroidism type 1B (ORPHA:94089, frequent); pseudopseudohypoparathyroidism (OMIM:612463); 5 more
- IFT56 (intraflagellar transport 56): biliary, renal, neurologic, and skeletal syndrome (OMIM:619534, 1/6)
- COL11A1 (collagen type XI alpha 1 chain): Fibrochondrogenesis (ORPHA:2021, very frequent)
- CSGALNACT1 (chondroitin sulfate N-acetylgalactosaminyltransferase 1): skeletal dysplasia, mild, with joint laxity and advanced bone age (OMIM:618870, 1/1)
- JKAMP (JNK1/MAPK8 associated membrane protein): neurodevelopmental disorder with seizures and impaired intellectual and language development (OMIM:621533, 1/1)
- ANKRD11 (ankyrin repeat domain 11): KBG syndrome (ORPHA:2332, occasional); KBG syndrome (OMIM:148050)
- PIGY (phosphatidylinositol glycan anchor biosynthesis class Y): Hyperphosphatasia-intellectual disability syndrome (ORPHA:247262, occasional)
- STXBP1 (syntaxin binding protein 1): 9q33.3q34.11 microdeletion syndrome (ORPHA:495818, very frequent)
- ARMC5 (armadillo repeat containing 5): ACTH-independent macronodular adrenal hyperplasia 2 (OMIM:615954)
- RECQL (RecQ like helicase): RECON progeroid syndrome (OMIM:620370, 1/3)
- SUZ12 (SUZ12 polycomb repressive complex 2 subunit): Imagawa-Matsumoto syndrome (OMIM:618786, 8/13); Weaver syndrome (ORPHA:3447, frequent)
- LMNA (lamin A/C): familial partial lipodystrophy, Dunnigan type (OMIM:151660); Autosomal semi-dominant severe lipodystrophic laminopathy (ORPHA:280365, frequent); Familial partial lipodystrophy, Dunnigan type (ORPHA:2348, very frequent)
- GJA8 (gap junction protein alpha 8): chromosome 1q21.1 deletion syndrome (OMIM:612474, 1/21)
- RNU4ATAC (RNA, U4atac small nuclear): microcephalic osteodysplastic primordial dwarfism type I (OMIM:210710, 1/10)
- CHSY1 (chondroitin sulfate synthase 1): Temtamy preaxial brachydactyly syndrome (ORPHA:363417, occasional)
- SH3BP2 (SH3 domain binding protein 2): cherubism (OMIM:118400, 19/24)
- NRAS (NRAS proto-oncogene, GTPase): large congenital melanocytic nevus (OMIM:137550)
- UBR5 (ubiquitin protein ligase E3 component n-recognin 5): neurodevelopmental disorder with speech delay and behavioral abnormalities (OMIM:621372, 1/1)
- COL2A1 (collagen type II alpha 1 chain): multiple epiphyseal dysplasia, Beighton type (OMIM:132450); Kniest dysplasia (OMIM:156550); Kniest dysplasia (ORPHA:485, very frequent)
- ADAMTSL2 (ADAMTS like 2): geleophysic dysplasia 1 (OMIM:231050, 14/15); Geleophysic dysplasia (ORPHA:2623, frequent)
- ADARB1 (adenosine deaminase RNA specific B1): neurodevelopmental disorder with hypotonia, microcephaly, and seizures (OMIM:618862, 1/4)
- SMC1A (structural maintenance of chromosomes 1A): developmental and epileptic encephalopathy, 85, with or without midline brain defects (OMIM:301044, 1/1)
- KAT5 (lysine acetyltransferase 5): neurodevelopmental disorder with dysmorphic facies, sleep disturbance, and brain abnormalities (OMIM:619103, 2/3)
- ECEL1 (endothelin converting enzyme like 1): distal arthrogryposis type 5D (OMIM:615065)
- SLC10A7 (solute carrier family 10 member 7): short stature, amelogenesis imperfecta, and skeletal dysplasia with scoliosis (OMIM:618363)
- KDM2B (lysine demethylase 2B): neurodevelopmental disorder with congenital cardiac defects and variable renal and ocular abnormalities (OMIM:621474, 1/8)
- FGD1 (FYVE, RhoGEF and PH domain containing 1): Aarskog-Scott syndrome, X-linked (OMIM:305400, 1/1); Aarskog-Scott syndrome (ORPHA:915, occasional)
- PIGV (phosphatidylinositol glycan anchor biosynthesis class V): Hyperphosphatasia-intellectual disability syndrome (ORPHA:247262, occasional)
- KMT2A (lysine methyltransferase 2A): Wiedemann-Steiner syndrome (ORPHA:319182, frequent)
- CACNA1C (calcium voltage-gated channel subunit alpha1 C): neurodevelopmental disorder with hypotonia, language delay, and skeletal defects with or without seizures (OMIM:620029, 1/1); Timothy syndrome (OMIM:601005)
- FBN1 (fibrillin 1): Acromicric dysplasia (ORPHA:969, very frequent); Geleophysic dysplasia (ORPHA:2623, frequent); Acromicric dysplasia (OMIM:102370)
- AFF4 (ALF transcription elongation factor 4): Cognitive impairment-coarse facies-heart defects-obesity-pulmonary involvement-short stature-skeletal dysplasia syndrome (ORPHA:444077, frequent); cognitive impairment - coarse facies - heart defects - obesity - pulmonary involvement - short stature - skeletal dysplasia syndrome (OMIM:616368, 2/3)
- MED13L (mediator complex subunit 13L): Developmental delay-facial dysmorphism syndrome due to MED13L deficiency (ORPHA:369891, occasional); cardiac anomalies - developmental delay - facial dysmorphism syndrome (OMIM:616789)
- PHIP (PHIP subunit of CUL4-Ring ligase complex): PHIP-related behavioral problems-intellectual disability-obesity-dysmorphic features syndrome (OMIM:617991, 1/3)
- PIGW (phosphatidylinositol glycan anchor biosynthesis class W): Hyperphosphatasia-intellectual disability syndrome (ORPHA:247262, occasional)
- ALMS1 (ALMS1 centrosome and basal body associated protein): Alström syndrome (ORPHA:64, occasional)
- PGAP2 (post-GPI attachment to proteins 2): Hyperphosphatasia-intellectual disability syndrome (ORPHA:247262, occasional)
- WWOX (WW domain containing oxidoreductase): developmental and epileptic encephalopathy, 28 (OMIM:616211, 4/20)
- COL11A2 (collagen type XI alpha 2 chain): Fibrochondrogenesis (ORPHA:2021, very frequent)
- CPE (carboxypeptidase E): BDV syndrome (OMIM:619326, 3/3)
- PEX1 (peroxisomal biogenesis factor 1): peroxisome biogenesis disorder 1A (Zellweger) (OMIM:214100); Deafness-enamel hypoplasia-nail defects syndrome (ORPHA:3220, frequent)
- ACTG2 (actin gamma 2, smooth muscle): Familial visceral myopathy (ORPHA:2604, occasional)
- SLC37A4 (solute carrier family 37 member 4): Glycogen storage disease due to glucose-6-phosphatase deficiency type Ib (ORPHA:79259, frequent)
- AKT1 (AKT serine/threonine kinase 1): Proteus syndrome (ORPHA:744, frequent)
- BBS2 (Bardet-Biedl syndrome 2): Bardet-Biedl syndrome 2 (OMIM:615981, 1/4)
- FIBP (FGF1 intracellular binding protein): Tall stature-intellectual disability-renal anomalies syndrome (ORPHA:500095, occasional); tall stature-intellectual disability-renal anomalies syndrome (OMIM:617107)
- P3H1 (prolyl 3-hydroxylase 1): osteogenesis imperfecta type 8 (OMIM:610915, 1/4)
- SEPTIN9 (septin 9): Neuralgic amyotrophy (ORPHA:2901, occasional)
- PRKAR1A (protein kinase cAMP-dependent type I regulatory subunit alpha): pigmented nodular adrenocortical disease, primary, 1 (OMIM:610489)
- KDM6B (lysine demethylase 6B): neurodevelopmental disorder with coarse facies and mild distal skeletal abnormalities (OMIM:618505, 1/1)
- AMOTL1 (angiomotin like 1): craniofaciocardiohepatic syndrome (OMIM:621192, 1/1)
- PGAP3 (post-GPI attachment to proteins phospholipase 3): Hyperphosphatasia-intellectual disability syndrome (ORPHA:247262, occasional)
- UBAP2L (ubiquitin associated protein 2 like): neurodevelopmental disorder with impaired language, behavioral abnormalities, and dysmorphic facies (OMIM:620494, 2/2)
- STX16 (syntaxin 16): Pseudohypoparathyroidism type 1B (ORPHA:94089, frequent)
- GNAI3 (G protein subunit alpha i3): auriculocondylar syndrome 1 (OMIM:602483)
- SPECC1L (sperm antigen with calponin homology and coiled-coil domains 1 like): SPECC1L-related hypertelorism syndrome (ORPHA:1519, frequent)
- LTBP3 (latent transforming growth factor beta binding protein 3): Acromicric dysplasia (ORPHA:969, very frequent); Geleophysic dysplasia (ORPHA:2623, frequent); geleophysic dysplasia 3 (OMIM:617809, 3/3)
- SEMA5A (semaphorin 5A): Monosomy 5p syndrome (ORPHA:281, very frequent)
- KDM4B (lysine demethylase 4B): intellectual developmental disorder, autosomal dominant 65 (OMIM:619320, 1/9)
- CTNND2 (catenin delta 2): Monosomy 5p syndrome (ORPHA:281, very frequent)
- CENPE (centromere protein E): microcephaly 13, primary, autosomal recessive (OMIM:616051, 1/2)
- PDE11A (phosphodiesterase 11A): pigmented nodular adrenocortical disease, primary, 2 (OMIM:610475)
- MAU2 (MAU2 sister chromatid cohesion factor): Cornelia de Lange syndrome 7 (OMIM:621570, 4/17)
- PEX2 (peroxisomal biogenesis factor 2): peroxisome biogenesis disorder 5A (Zellweger) (OMIM:614866)
- PEX6 (peroxisomal biogenesis factor 6): Deafness-enamel hypoplasia-nail defects syndrome (ORPHA:3220, frequent)
- PPP1R15B (protein phosphatase 1 regulatory subunit 15B): Primary microcephaly-mild intellectual disability-young-onset diabetes syndrome (ORPHA:391408, occasional)

Phenotype: Round face
The facial appearance is more circular than usual as viewed from the front.
Identifier: HP:0000311
Synonyms: Circular face; Round facial appearance; Round facial shape; Round facies
Parent terms: is a Abnormal facial shape
